Organism: Rattus norvegicus
Source: Rat Genome Database disease ontology annotations
Evidence codes: ISO sequence orthology

Genes annotated directly (1):
- Card9 (caspase recruitment domain family, member 9): ISO from ClinVar PMID:19864672 | susceptibility, ISO from OMIM

Disease: Immunodeficiency 103
Identifier: DOID:9005249
Synonyms: CANDF2; CARD9 IMMUNODEFICIENCY; CARD9-RELATED CONDITION; Familial Candidiasis 2; IMD103; Immunodeficiency 103, susceptibility to fungal infections
Parent terms: is a chronic mucocutaneous candidiasis; is a primary immunodeficiency disease
